Organism: Homo sapiens
Source: miEAA, miRPathDB Reactome mature

microRNAs (2):
- hsa-miR-324-3p
- hsa-miR-503-5p

microRNA set: Synthesis of PIPs at the ER membrane
